Factor: STAT5A (signal transducer and activator of transcription 5A)
Species: Homo sapiens
Database: ChIP-Atlas target genes
Method: ChIP-seq peaks within 1 kb of the transcription start site, averaged over public experiments; at most 1,000 genes are listed

Genes ranked by mean peak score (1000):
ATXN7L2, DRAP1, C11orf68, SPRING1, RNFT2, BAZ2A, ATR, HASPIN, PXK, ATL2, DOLPP1, SLC35B1, ARMH3, ZNF775, CABLES2, TUBB4B, TSEN54, CASKIN2, MCOLN1, MFSD12, CAPNS1, SPTLC2, TDP1, EFCAB11, EPHA3,
CLK4, KAT7, PRKACA, GOLPH3L, ARRDC4, WNT2B, ZNF8, XXYLT1, KHSRP, ZSCAN32, ZNF174, TMEM245, PRRC2B, TESC, TEPSIN, NDUFAF8, RNF13, MNX1, AMOTL1, USP12, BCAS3, SERPINH1, MAF1, ZNF524, FIZ1,
GATAD2A, TNPO1, SKA2, PRR11, SMPD2, PPIL6, STIP1, RESF1, ZNF668, ZNF646, CDK5RAP3, ACTN1, SLC12A5, FBXO5, SPATC1L, FGF9, DENND4A, BOD1, THUMPD1, TEDC1, GLRX5, AGFG2, RRM2, GATAD2B, TMEM132A,
RFX1, RUMY1, SRGAP2, MAGI1, P3H4, FKBP10, BRIP1, HMGCS1, UCKL1, SACK1D, HOMEZ, ATP5F1E, TRABD, NPAS4, SEL1L, MAD2L2, NUDCD1, UNG, CEBPA, GSPT1, ZNF143, RUMY2, RUMY3, MXI1, ZNF687,
EIF4A1, TRAF2, GTF2IRD2B, SRGAP2C, GPR137C, TMEM45A, CD2BP2, TXNDC16, CDKN3, PRPF40A, TDRKH, PDK2, CHST11, FEM1A, ZNF564, WDR81, RAB4B, CNOT1, UBE2C, RAB40B, ARL6IP6, JPT2, UBALD2, NARF, CRLF3,
P4HB, KMT5C, SRGAP2B, RUMY4, MYH9, SLC25A42, VBP1, DCUN1D4, MXD4, ISM1, CHRNB4, SLC25A38, SLC2A8, SHC1, CKS1B, DDIT4, SEPTIN2, HDLBP, OGDH, MVD, DDX23, SDF2L1, NUDT9, GOT1, CNOT3,
DCTN1, FAM217B, ENPP5, TMEM160, ADGRA2, CALCOCO1, KCNC1, ISOC2, SYCP2, KPNB1, ZFYVE21, XRCC3, H3C15, H3C14, PLEKHB2, COQ8A, PGP, HNRNPL, ANKRD39, TYK2, SMPD3, RSPO2, SCNM1, LYSMD1, AP2A1,
TOM1L2, DRC3, TRIM45, RASL10B, DNM2, RPL26, FDFT1, CNNM2, HLTF, SLC4A11, ZSWIM4, TRAF4, G3BP1, LRRC45, CENPX, USH1G, OTOP2, KDM4B, RAB11B, LEMD2, CCNL2, IFRD2, ARFGAP2, DAZAP2, PSTPIP2,
WDPCP, MDH1, TSNAXIP1, RANBP10, RASSF7, LMNTD2, HSCB, CHEK2, SPSB3, C21orf58, FAM167A, ENSA, CANX, CCDC174, PEMT, SGPP2, TCEA2, ATP5MF-PTCD1, ATP5MF, RRBP1, RANGAP1, ZC3H7B, TMEM60, PHTF2, LRCH4,
FBXO24, ATP5MC1, CHMP4B, ARHGAP19, MSMO1, MYH10, PCNT, SETD3, CCNK, AP3M2, TPRN, ALKBH7, TTLL5, ERG28, UNK, PRCC, ARID4A, YPEL2, PACSIN2, CYTH2, TCF19, CCHCR1, GRK6, FAM117A, NUCB2,
PCCA, GALNT16, PMF1-BGLAP, PMF1, RBM15, ST3GAL2, WDR86, HIKESHI, ZMYM5, CIC, SAYSD1, TOMM40, MYH14, MAMSTR, TOB1, SLX1B, SLX1A, BOLA2B, BOLA2, NFATC2IP, HNRNPC, SP2, YIF1A, EIF2B2, FAR1,
CGGBP1, EHBP1, STON2, TSPAN15, MTMR12, ZNF654, SORT1, BOLA2-SMG1P6, ELOC, FRYL, GGN, UBN1, GLYR1, SIRT2, NFKBIB, MSH2, SLC66A2, BANP, PANK2, UBOX5, FASTKD5, HNRNPA1, CBX5, ZFYVE1, NFE2L1,
BMAL1, ATG9A, ANKZF1, ANP32A, PCLAF, FAAH2, TBC1D10B, MYL11, MTMR4, CBLB, PYCR3, GSK3B, RBM27, TNRC6B, RBMS2, STRADA, CHD6, NUS1, DHCR7, TOM1, FOXN3, MAP3K3, MAPK9, ACAP2, UGDH,
CALR3, C19orf44, GLO1, ARL6IP1, CNPY3, NLK, KMT2E, TMEM97, PEBP1, FMNL1, PANK4, ANP32E, TLE4, HSP90B1, SPAG7, OARD1, NFYA, ZNF367, CHCHD6, CEP164, IVD, PPM1D, CLPB, SERTAD1, EIF2AK3,
SP1, IER5L, RARA, ABCF2, MORF4L2, KMT5A, VPS33A, CCDC102A, PTPA, CRAT, LMAN2, SMYD2, RNF5, AGPAT1, CENPA, ZFAND4, PPP1R9B, ZMYM2, PPP2R5A, C1orf159, RMND5A, LENG1, METTL23, JMJD6, MKS1,
TRAF7, ATP5IF1, PODNL1, DCAF15, SORBS3, RAB5B, RFX2, PHB1, USP32, NSDHL, CETN2, ASF1B, RNF103-CHMP3, CYLD, HSPA5, NFKBIL1, ATP6V1G2, PABPN1, MTMR7, RAB3A, HSPA2, SYNDIG1, CRTC2, ANKHD1-EIF4EBP3, ANKHD1,
SSR3, LAPTM4A, WBP1L, KLF10, INVS, ERP44, MPV17L2, SOD2, PPOX, H2AZ2, CTNNBL1, UBE2T, ACAT2, ROGDI, DYNLL1, CHLSN, PSMA5, ZNF444, TROAP, PPP1R12B, VCPIP1, C8orf44-SGK3, PCYOX1L, ZNF337, SLC41A1,
MOB3C, KANSL2, INKA2, PPP6R3, GTF2H4, GOLGB1, SNRNP25, POLR3K, MSANTD4, C7orf57, NUMB, KIF1B, PPWD1, CENPK, MORN2, ING1, DHX57, MTHFD2, BCL2L1, PARD6B, PIK3IP1, SCAF1, NBPF12, SIN3A, PTBP1,
DUSP28, ANKMY1, STK11, RANBP17, ZNF789, TMTC4, PNKD, SAP30L, AAMP, ST6GALNAC6, ANXA2R, ING3, ELF2, PCNX3, LOC101927572, ALKBH6, DDX39A, MXD1, TMEM161A, HDGFL2, SIVA1, YWHAQ, RUVBL2, GYS1, TMTC3,
CEP290, KLF5, TTBK2, XK, PI4K2A, GID4, ATPAF2, CDKN2D, HBP1, SLC25A3, ZNF443, TPCN1, DRC10, ZNF44, RALBP1, RMDN2, XKRX, DBN1, NCOA3, HYCC1, TXNIP, HINT2, PPM1B, EVI5L, ZBTB20,
LRRC32, ZNF57, PRMT1, NAA60, F11R, NXT1, H2AX, RPL36AL, MGAT2, GATA2, LIN52, FGF22, PLAG1, CHCHD7, GART, ALDH6A1, ZSWIM9, LIG1, C10orf143, FBXL19, AKAP8, CRK, FKBP3, ATP9A, KDSR,
CALU, TIAM1, LOC150051, DCLRE1C, INTS4, YJU2, C22orf39, DROSHA, C5orf22, GFUS, STRIP2, ATXN7L3, MXD3, TOP2A, PHF12, IFTAP, GINS2, MTFR2, PMS1, ORMDL1, HGS, ARL16, AP2S1, HYOU1, AHCYL2,
ZNF823, SHKBP1, EFNB2, ABCB8, HMGB2, SNRPD2, QPCTL, PSPH, CCT6A, MZT1, BORA, FICD, ZFAND2A, PROSER3, H2AJ, ETV5, DNAJB5, PPP2R5E, ABHD2, SLC4A2, CDK5, WBP1, HSPB6, CHCHD3, ACTR1B,
TKT, IFT27, KCTD2, ATP5PD, NUDT13, H3-3B, POLM, MAP3K9, WIPI1, KBTBD7, LBR, KBTBD8, BICD2, LMCD1, PPP2R5D, C9orf85, ABHD17B, DCAF7, MPP2, WDR45, SLC26A2, GNA12, STIL, PRKDC, MCM4,
WDCP, PNPLA8, TMEM147, TIMM21, FBXO15, PEX5, POLR1D, LNX2, RAB6A, FAM222A, AK2, ZNF56P, ZBTB3, CHKA, ZBTB5, WDR62, THAP8, TANGO2, ARVCF, KAT6B, SAMD4B, METTL13, WHAMM, KBTBD6, PPRC1,
RCOR1, CAPN15, OSBPL2, SLC25A28, PRKCZ, SCRIB, EMC9, BRMS1L, SFXN5, VIPAS39, AHSA1, SNRNP70, SERPINI1, PDCD10, CKAP5, AKAP11, AP2A2, RCN2, LIN7A, ASPNAT, SLC11A2, RBM42, DGLUCY, FBXW11, RHPN1,
BAZ1B, OXSR1, CKAP2L, MAD2L1BP, GTPBP2, TSPAN31, RPS6KA5, CCDC146, POLE3, C9orf43, C1orf53, CALR, NHERF1, IDI1, NBPF11, ELOVL6, VPS50, HEPACAM2, PIP4P1, PAIP2B, RPLP0, FYN, DHTKD1, ZNF875, ASPM,
TBX2, BLM, TPRG1L, H3C8, CEP131, ABL1, SOX6, C11orf58, NUDT2, KIF24, GTF3C5, IARS1, MSX1, OTX1, NEMP1, MON1B, SLC25A19, RIC8B, VPS26B, NCAPD3, RAB40C, MANF, YJU2B, GPR108, TFDP2,
IMMP1L, ELP4, FANCF, KLF6, HHIPL1, CCDC85C, CEP128, PABPC1, NANS, DDX49, COPE, FASN, GET3, PKM, CAMTA1, HIBADH, PC, MKI67, ZNF133, KDM4A, POLR3GL, ANKRD34A, TCERG1, DPP3, DNAAF3,
TMEM183A, OTUB2, MLH1, EPM2AIP1, SNX17, EIF2B4, RAB8A, SARNP, ORMDL2, PAFAH2, PSTK, CLEC16A, ELMO2, GRHL2, DERL1, ZCCHC14, PDIA4, C2orf42, HIP1, MPND, ZNF574, ZNF714, TSSC4, SLC46A3, MEGF9,
SPRYD3, ID2, RAD52, RUFY1, SGO1, LRIG1, SIPA1L2, ABAT, STT3A, RRP9, PARP3, FBRS, CCDC90B, CCNF, BDH1, PNPO, MTOR, RGMB, NPC2, ISCA2, PIN1, MICOS13, HSD11B1L, SWSAP1, HMGN1,
PMS2, AIMP2, KLHL25, ZWINT, WDR25, WARS1, INTS9, HMBOX1, ZNF331, TIGAR, NPRL2, CYB561D2, CEP152, MRPL24, TFPT, PRPF31, JUP, REEP6, PCSK4, MRPL4, PKP4, RBM4, HAPSTR1, DPF1, CNBP,
KRR1, KCNAB2, ELAC2, TECPR1, GOLPH3, KIF14, BTRC, DCTN4, RAB3C, PAK4, DBP, ZBTB26, MAGI3, UGP2, FER, MAP3K11, SFXN3, PDZD7, FOXN2, TBX6, RMI1, HNRNPK, PPP1R12C, MMACHC, CCDC163,
PXMP4, RBBP8NL, NUDT16, CSDE1, ZC3H7A, PHKG2, AKR1E2, GPR4, ZNF140, MAML1, RUVBL1, TYW1B, PPM1K, RFWD3, ABTB2, KMT2B, STX16, MCM5, RCL1, FIS1, TADA2B, CFAP184, ZNF680, SLC39A1, CREB3L4,
ACP6, MECP2, COPS4, CTTNBP2NL, DCAKD, CBX8, LARS1, MAX, EED, IFT140, CRAMP1, WBP2, HTRA2, SETD5, MVK, H3C2, UVRAG, OPA3, TMEM170A, AKTIP, NUDT16L1, NRL, GSTO2, MYBL1, MCM3,
MPRIP, NMT1, DCAF11, STAT3, CKS2, UBE2F, SND1, RAB1A, FBXL4, MSH5, VRK1, STARD3NL, PER3, SCAMP2, RDH14, JOSD2, STK25, CRELD2, ALG12, WNK1, SLC4A7, IER5, ZNF595, ARHGEF9, MAP4,
ZGPAT, ARFRP1, MPHOSPH8, CENPM, DDA1, MCM7, AP4M1, PIP5KL1, ATP6AP1, SLC26A6, MBOAT2, NUAK2, SQLE, CSTF1, AURKA, LSM1, BAG4, CTDP1, CROT, ZNF189, MRPL50, SMARCA2, EIF5, RPL18A, COX16,
ZNF101, PTPN13, ZNF628, AKAP13, GPR137, CKAP2, ZNF862, USF3, RECQL, GOLT1B, UBQLN4, PGD, LAMTOR2, KCTD7, MCM10, PHF13, MARCHF3, NUDT18, SLC19A2, PLEKHH3, MORF4L1, STAU1, ZBTB18, HEXIM2, ZNF891,
ZNF10, CDC25C, DNM1L, ASL, NKAIN2, FAM222B, SANBR, TTF2, DIP2A, GGCT, GLTP, RP2, CHKB, HSD17B12, STARD5, TTC33, SPC25, ZNF774, KRABD5, H2BC12, H2AC12, ZNF273, OS9, H2BC17, PAN2,
WDR6, CAT, POLD2, TOR3A, WFS1, DYNC1I2, EXOC4, TYW1, DGAT1, SCAF8, NTAN1, VIRMA, CHAF1A, MIIP, MACC1, VCP, ADGRF3, LARP4B, STK17A, TTC9C, HNRNPUL2, TPD52L2, BZW2, ANKMY2, MAP3K13
